Organism: Mus musculus
Source: miEAA, KEGG mature

microRNAs (269):
mmu-let-7a-5p, mmu-let-7b-5p, mmu-let-7c-5p, mmu-let-7d-5p, mmu-let-7e-5p, mmu-let-7f-5p, mmu-let-7g-5p, mmu-let-7i-5p, mmu-miR-101a-3p, mmu-miR-103-3p, mmu-miR-106a-5p, mmu-miR-106b-5p, mmu-miR-10a-5p, mmu-miR-10b-5p, mmu-miR-1187, mmu-miR-1192, mmu-miR-1195, mmu-miR-1197-3p, mmu-miR-1198-5p, mmu-miR-1199-5p, mmu-miR-122-5p, mmu-miR-124-3p, mmu-miR-124-5p, mmu-miR-125a-5p, mmu-miR-125b-5p,
mmu-miR-1264-3p, mmu-miR-126a-3p, mmu-miR-126a-5p, mmu-miR-128-3p, mmu-miR-129-5p, mmu-miR-130a-3p, mmu-miR-133a-3p, mmu-miR-134-5p, mmu-miR-135a-5p, mmu-miR-136-5p, mmu-miR-137-3p, mmu-miR-138-5p, mmu-miR-139-5p, mmu-miR-140-3p, mmu-miR-140-5p, mmu-miR-141-3p, mmu-miR-142a-3p, mmu-miR-142a-5p, mmu-miR-143-3p, mmu-miR-143-5p, mmu-miR-144-3p, mmu-miR-145a-5p, mmu-miR-146a-5p, mmu-miR-146b-5p, mmu-miR-148a-3p,
mmu-miR-149-5p, mmu-miR-150-5p, mmu-miR-153-3p, mmu-miR-154-5p, mmu-miR-155-5p, mmu-miR-15a-5p, mmu-miR-16-5p, mmu-miR-17-5p, mmu-miR-181a-5p, mmu-miR-182-5p, mmu-miR-183-5p, mmu-miR-184-3p, mmu-miR-185-5p, mmu-miR-186-5p, mmu-miR-188-3p, mmu-miR-188-5p, mmu-miR-1894-5p, mmu-miR-1896, mmu-miR-1898, mmu-miR-18a-5p, mmu-miR-18b-5p, mmu-miR-1901, mmu-miR-190a-5p, mmu-miR-1934-5p, mmu-miR-194-5p,
mmu-miR-1941-3p, mmu-miR-1943-5p, mmu-miR-1958, mmu-miR-1961, mmu-miR-199a-3p, mmu-miR-19a-3p, mmu-miR-19b-3p, mmu-miR-1a-3p, mmu-miR-1b-5p, mmu-miR-200a-3p, mmu-miR-200b-3p, mmu-miR-200c-3p, mmu-miR-202-3p, mmu-miR-203-5p, mmu-miR-204-5p, mmu-miR-205-5p, mmu-miR-206-3p, mmu-miR-208a-5p, mmu-miR-20a-5p, mmu-miR-20b-5p, mmu-miR-210-3p, mmu-miR-211-5p, mmu-miR-214-3p, mmu-miR-2183, mmu-miR-21a-5p,
mmu-miR-223-3p, mmu-miR-23a-3p, mmu-miR-23b-3p, mmu-miR-23b-5p, mmu-miR-24-2-5p, mmu-miR-24-3p, mmu-miR-26a-5p, mmu-miR-27a-3p, mmu-miR-27b-3p, mmu-miR-291a-3p, mmu-miR-294-5p, mmu-miR-295-5p, mmu-miR-296-3p, mmu-miR-296-5p, mmu-miR-297a-5p, mmu-miR-297b-3p, mmu-miR-298-5p, mmu-miR-29a-3p, mmu-miR-29b-1-5p, mmu-miR-29b-3p, mmu-miR-29c-3p, mmu-miR-301b-3p, mmu-miR-3059-5p, mmu-miR-3064-5p, mmu-miR-3065-5p,
mmu-miR-3072-3p, mmu-miR-3074-5p, mmu-miR-3082-5p, mmu-miR-3085-3p, mmu-miR-3089-5p, mmu-miR-3090-5p, mmu-miR-3095-5p, mmu-miR-3097-3p, mmu-miR-30a-5p, mmu-miR-30c-5p, mmu-miR-30e-5p, mmu-miR-31-5p, mmu-miR-3100-3p, mmu-miR-3102-5p, mmu-miR-3113-5p, mmu-miR-323-3p, mmu-miR-323-5p, mmu-miR-324-3p, mmu-miR-329-3p, mmu-miR-337-3p, mmu-miR-338-3p, mmu-miR-339-5p, mmu-miR-340-5p, mmu-miR-342-3p, mmu-miR-342-5p,
mmu-miR-344-3p, mmu-miR-344d-3p, mmu-miR-344e-3p, mmu-miR-344f-3p, mmu-miR-346-3p, mmu-miR-3473c, mmu-miR-3475-3p, mmu-miR-34c-5p, mmu-miR-3572-3p, mmu-miR-362-3p, mmu-miR-362-5p, mmu-miR-363-3p, mmu-miR-369-3p, mmu-miR-370-3p, mmu-miR-374b-5p, mmu-miR-375-3p, mmu-miR-376b-3p, mmu-miR-376c-3p, mmu-miR-377-3p, mmu-miR-378a-3p, mmu-miR-381-3p, mmu-miR-3966, mmu-miR-3968, mmu-miR-3971, mmu-miR-410-3p,
mmu-miR-425-5p, mmu-miR-431-5p, mmu-miR-434-3p, mmu-miR-448-3p, mmu-miR-449a-5p, mmu-miR-451a, mmu-miR-466a-3p, mmu-miR-466a-5p, mmu-miR-466b-3p, mmu-miR-466c-3p, mmu-miR-466d-3p, mmu-miR-466d-5p, mmu-miR-466e-3p, mmu-miR-466e-5p, mmu-miR-466f-3p, mmu-miR-466i-3p, mmu-miR-466i-5p, mmu-miR-466k, mmu-miR-466l-3p, mmu-miR-466l-5p, mmu-miR-466m-3p, mmu-miR-466n-3p, mmu-miR-466o-3p, mmu-miR-466p-3p, mmu-miR-466p-5p,
mmu-miR-466q, mmu-miR-467f, mmu-miR-467g, mmu-miR-470-5p, mmu-miR-490-3p, mmu-miR-491-5p, mmu-miR-493-3p, mmu-miR-494-3p, mmu-miR-495-3p, mmu-miR-497b, mmu-miR-499-5p, mmu-miR-501-5p, mmu-miR-503-5p, mmu-miR-5098, mmu-miR-5099, mmu-miR-5101, mmu-miR-511-3p, mmu-miR-5114, mmu-miR-5125, mmu-miR-5133, mmu-miR-539-3p, mmu-miR-541-5p, mmu-miR-542-3p, mmu-miR-544-5p, mmu-miR-546,
mmu-miR-547-3p, mmu-miR-654-3p, mmu-miR-665-3p, mmu-miR-667-3p, mmu-miR-669a-3-3p, mmu-miR-669a-3p, mmu-miR-669b-5p, mmu-miR-669c-3p, mmu-miR-669e-5p, mmu-miR-669f-3p, mmu-miR-669h-3p, mmu-miR-669i, mmu-miR-669j, mmu-miR-669k-3p, mmu-miR-669m-3p, mmu-miR-669n, mmu-miR-669o-3p, mmu-miR-673-5p, mmu-miR-675-3p, mmu-miR-680, mmu-miR-690, mmu-miR-691, mmu-miR-692, mmu-miR-706, mmu-miR-709,
mmu-miR-712-5p, mmu-miR-713, mmu-miR-717, mmu-miR-741-3p, mmu-miR-742-3p, mmu-miR-743a-3p, mmu-miR-743b-3p, mmu-miR-758-3p, mmu-miR-7a-5p, mmu-miR-7b-5p, mmu-miR-804, mmu-miR-873a-5p, mmu-miR-875-3p, mmu-miR-876-5p, mmu-miR-878-5p, mmu-miR-9-5p, mmu-miR-92a-3p, mmu-miR-93-5p, mmu-miR-98-5p

microRNA set: Signaling pathways regulating pluripotency of stem cells
